Transcription factor: ARID3A (AT-rich interaction domain 3A)
Organism: Homo sapiens
Source: ChEA3, ReMap ChIP-seq library
Content: genes near the strongest ChIP-seq peaks of the factor, merged over experiments

Putative targets (1454):
ZFP36, MIR4530, IRF2BP2, MIDN, PLEKHG2, CIRBP, KDM6B, DUSP1, TMEM88, HJV, MIR6088, ATP5F1D, HMGN4, ZFP36L1, MALAT1, CYB5D1, BHLHE40-AS1, MIR5188, UBC, CIRBP-AS1, BHLHE40, MED29, PAF1, KLF6, CBARP,
IER3-AS1, FLOT1, IER3, FOSB, HEXIM1, RNU6-927P, H2AC4, TUBB, H3C2, RN7SL353P, H2BC3, H3C3, LINC01962, MDC1, TRIM7, FAM174C, H4C2, H3C10, MIR6883, H4C8, H2AC13, H2BC13, AURKB, ERCC1, H2AC14,
H2BC14, PER1, BORCS6, LSM4, MIR3188, H1-2, SHC1, CKS1B, MIR4258, JUND, TBC1D17, ABT1, TLCD1, HES7, HEXIM2, MIR23A, HSP90AB1, MIR27A, TRAF4, PNKP, AKT1S1, MIR24-2, TXNIP, NEK8, FLAD1,
TRIM41, PCBP1-AS1, MIR4638, LENEP, ZBTB7B, H4C11, LINC00184, DLGAP1-AS2, NEAT1, ALOXE3, JUNB, SNORD4B, LINC00324, SNORD42A, PYGO2, ID2-AS1, VAMP2, PLCD3, CCDC85B, ABALON, LINC00880, FIBP, HSPA1B, H4C1, SNORD4A,
CIC, MIR4647, SDF2L1, MYL12A, ID2, ACBD4, DDAH2, MIR5684, BCL2L1, CSNK2B, NANOS3, ABHD16A, PSME1, SNHG32, GPANK1, ID3, TMEM107, ACTB, CLIC1, MIR4646, SNORD48, H4C12, MSH5, H3C1, MSH5-SAPCD1,
H3C4, HSPA1A, LY6G6F, EMC9, SNORD42B, HSPA1L, FITM1, C6orf47, TUSC2, LINC01816, SNORD118, H4C4, ESYT1, ZC3H10, DLGAP1-AS1, SLC35B2, PPP1R3E, H2AC7, PRMT1, H2BC7, HYAL2, MYL12B, LY6G6C, HNRNPL, HCG20,
PIM3, MIR4750, MIR7703, ERF, EIF1, C6orf47-AS1, LY6G5B, EEF2K, PBXIP1, MPIG6B, RPL23A, MIR6821, SNORD52, CTSW, ZNF580, RPL41, TRIP10, ZNF581, GPR108, LY6G6E, LY6G5C, PPM1N, HOMEZ, MAP3K14, LY6G6D,
MDC1-AS1, PFN1, MIR6791, HCG11, FOSL1, MTFP1, CCDC116, RNF215, BCL2L2, SNHG10, AGPAT1, ENO3, RNF5, SCARNA13, PTOV1-AS2, GLRX5, PARD6B, PRDX2, RNF31, BCL2L2-PABPN1, RHOF, RNU6-564P, MIR6833, IRF3, RAB34,
PSME2, RASSF1-AS1, PTPN6, LSM2, CCDC106, RNA5SP440, LINC01089, CISD3, ZNF784, YDJC, IGF2BP1, BCL2L12, ARID5B, AGER, DCTPP1, SETD1B, RN7SL513P, H4C5, MIR4645, EFEMP2, PBX2, RNU7-1, MIR200CHG, H1-1, SLC16A5,
BAG6, MIR200C, APOM, C12orf57, SNORA80C, MIR4736, MIR141, GASAL1, MIR1908, H2BC4, H2AC6, RNVU1-6, H2BC15, SCARB1, EHD1, MIR301B, NRL, KLF16, GABARAP, H2BC5, ARID1A, MIR130B, PHF23, ZNF771, LINC01719,
DCAF11, RASSF1, MIR6721, DDIT4, GPR137, ZMYND10-AS1, H1-4, LINC00910, MYC, H2AC15, ATP5PD, SDC4, RNU2-4P, PMVK, MIR142, CASC11, LASP1, CFL1, RNU6-502P, DDIT4-AS1, PRR7, ID1, SEPHS2, MIR4749, RNASEH2A,
IQCN, BAD, SNORD3J, MIR4726, IER2, STX10, MIR5088, PCGF2, HDAC5, BCL7C, CTF1, ATF4, MIR762, PRR7-AS1, PPP1R13L, NRM, H2BC8, POLR1G, SCARNA12, RN7SL471P, H2AC8, PPP1R18, C3, EMILIN1, MIR192,
VARS1, GSK3A, CHD2, PGPEP1, MIR194-2, HYAL1, PIM1, GPSM3, RNU6-131P, PCBP1, DBP, MIR3193, H2BC6, OST4, FBXL18, LINC01348, ICAM1, DVL2, BACC1, ESRRA, LINC01556, PSMB3, RNU6-1137P, CATSPERZ, TTC31,
SLC25A11, CCDC142, ATP5IF1, MIR195, RGL2, SPAG7, MIR497, NQO2, LINC01011, MLLT6, DUSP2, RNF167, KCNK4, RN7SL573P, U2AF2, TAOK3, MUS81, RNU6-384P, RNASEK-C17orf49, ELP5, EGFL8, RNASEK, MIR497HG, ALOX12-AS1, TSPOAP1,
PLK3, MRPL4, TMBIM1, MRPL55, NFKBIA, MIR3175, TEN1, TEN1-CDK3, ACOX1, HNRNPF, SEPTIN1, KHK, HINT3, MIR7850, PTOV1-AS1, RPS19BP1, KMT2B, SCYL1, CTDNEP1, SLC16A3, FADS1, CCDC57, RTN2, USP3, MIR194-2HG,
CA11, NFE2, COPZ1, RNA5SP443, DYNLT4, PHB2, MRPL53, BCL6B, EMG1, RN7SL2, C1orf35, SLC29A1, MIR4734, BTBD19, GADD45B, SUDS3, TRIB3, ZNF865, HNRNPA1, MOGS, CBX5, ZMYND10, ZMYND8, AGBL5-AS1, PTOV1,
HROB, AGBL5-IT1, MIR484, NDE1, MARF1, DDA1, MRPL40, TAPBP, RNA5SP383, JUN, ARL4D, NR1D1, NFATC3, MIR6864, ABHD8, JUN-DT, TP53INP2, SPRED2, HCG15, ZMIZ1, ZMIZ1-AS1, DNAJC8, RNU6-866P, MIR6865, PTP4A2,
SUPT4H1, FIZ1, UBALD2, NFKBIE, PRRC2A, NEDD8, NEDD8-MDP1, GMPR2, EHBP1L1, FAM89B, FBXL19, HSPB1, PA2G4, FBXL19-AS1, BBC3, GLI1, ZNF524, HSD17B1, REXO1, CCDC9, FGL1, SNORA38, CFLAR, ARMC7, BTG2-DT,
BTG2, CD19, IRF9, MSL1, H3C6, SIAH2-AS1, SIAH2, ZNRD2, ZNRD2-DT, LINC01273, SERPINB1, MIR6834, RABEP2, MIR612, EFNA2, MIR181C, ALDOA, HM13-AS1, SESN2, WBP1, MIR181D, WDR46, PEDS1, PEDS1-UBE2V1, LINC00881,
ZBTB22, PFDN6, NRSN2-AS1, TSPOAP1-AS1, SMAD3, SPG7, ANKRD11, NRSN2, PIGV, PRCC, THAP11, H2BC10, PROCA1, MIR6832, MDP1, PPP4C, PCK1, UQCRHL, LINC02288, PRR19, TOB2, MDS2, NAGLU, FTL, NUTF2,
TINF2, BMF-AS1, C11orf68, PCM1, DRAP1, PPP1R14B, PLD1, MIR4519, MYMX, MIR762HG, MBNL1-AS1, SOCS1, CHMP4A, CENPT, MIR6787, ZC3H3, DENND4A, ZBTB32, MIR21, LTB, LINC02453, MIR4489, LINC01775, CLDN9, COASY,
MIR6873, INHBE, RPL18, IRF2BPL, FGR, PLCB3, CYB561D2, INO80B-WBP1, SPHK2, RNU6-850P, INO80B, LST1, KLF9, RN7SKP175, KCTD2, DGKA, TLE3, H3C8, TSEN34, SIPA1, MBOAT7, CREB3L4, ANO8, LBX2-AS1, GTPBP3,
LINC01970, MIR324, HYAL3, SYS1, NAA80, NPRL2, SLC39A1, CLCN3, NEK1, LINC01094, STRN3, MIR3190, RPL23, ZNF213-AS1, ZNF692, NOTUM, NCR3, RNU6-450P, MIR3620, DCUN1D3, LBX2, ERI2, CEP95, SAMD10, PIGU,
CENPN, P4HB, LYRM1, PAFAH1B3, RNASE11, MIR6750, MIR4690, TMEM167B, MIR6737, TNRC18, RNU6-950P, SPEN, AIF1, BMF, TNF, PABPN1, ITGB1-DT, MRPL24, ODAD1, FKBP2, PCGF1, PPP1R9B, DHX16, LRRC25, TNFRSF12A,
MIR4505, ZNF672, SSBP4, ECH1, PRPF6, ADAMTS4, NDUFS2, IGFLR1, MIR1469, SNORA21, AP4S1, MYL6B, HS1BP3-IT1, EMP3, MRPL49, RPS16, CLDN6, FAU, SCARNA2, ICAM4, AFF1, RN7SL3, VASP, SLC25A19, MIR5047,
NBEAL2, H4C3, ICAM5, PPT2-EGFL8, ZNHIT2, PARP16, RNU5A-1, SYS1-DBNDD2, ZNF367, PCIF1, CHASERR, SOX12, CRTC2, RNU6-560P, MIR3064, H1-6, TPX2, ARID3A, ASTL, NOXO1, SUPT5H, GFER, NEU1, CHCHD5, RNU6-362P,
DDX5, SACK1C-AS1, LINC01814, EIF6, DLG4, LTA, H2BC12, ZDHHC5, RPS9, NEMF, PPT2, TM7SF2, H2AC12, PYM1, SAPCD1, H4C9, SH2B3, KCNK7, AP3D1, RNU5B-1, PPOX, IRF2BP1, CHMP2A, MIR3143, MIR3189,
DOT1L, MAP3K11, RNU6-487P, HFE, CHD3, MIR639, PCNX3, ZNF512B, DNAJB1, HOXB4, F12, MLX, MIR10A, PAX5, UBE2M, B4GALT3, TLX2, AGBL5, PRRT1, ZNF48, MZF1-AS1, TMEM253, LMNB2, TBX6, MKNK2,
TMPO, ZNF219, LINC01977, PIGC, THOC6, BCL6, CCDC12, TNFRSF13C, METTL23, JMJD6, MICOS13, YWHAG, HCFC1R1, LINC01353, MGRN1, ADM5, ORAI3, TBL3, MIR6513, CBX4, SNORA21B, CLDN7, NAA38, TRAM2-AS1, SAPCD1-AS1,
JTB, ENO1-AS1, HSD11B1L, POLG2, ARHGDIA, TMPO-AS1, SYNGR3, TRAM2, RMI2, SNHG25, ENO1, SACK1E, FADS2, UBALD1, VAMP8, GGCX, SNORD104, FCER1G, RAP2B, BEST4, MFSD11, PSENEN, MIR636, ELOVL5, WBP2,
NR2F2-AS1, SNORA50C, TMEM258, KLHDC10, CDK3, SRSF2, JAGN1, GP1BA, RAD23B, RNU7-14P, TECR, FEN1, SETD1A, U2AF1L4, VWA7, ZNF213, ETFB, PSD, MIR611, ZFP36L2, JARID2-AS1, APOA2, MIR6807, FMC1-LUC7L2, SLC16A13,
LINC02255, MIR6751, ACTN4, JARID2, FOXO3, USP21, SUMO2, RN7SL126P, TRMT112, PRDX5, GREP1, TLCD3B, LINC01126, EEF1G, DNAJB12, ATP6V1G2, MARS1, ACADVL, LINC02332, RN7SL121P, LUC7L2, TNP2, RNF151, RNASE4, ANG,
HES1, YIF1A, NFATC2IP, CTDSP1, GDF15, HNRNPLL, VAMP5, MRPL34, MIR6881, SNORD96A, LINC01004, DAXX, DQX1, SACK1C, CXXC5-AS1, STAT5A, TSSK4, NFKBIL1, SNORA78, RNU5E-6P, ATN1, HOXB5, SNHG9, FBXL15, TOMM40L,
MIEF1, RPS2, ATP6V1G2-DDX39B, ERN1, ZNF487, SOS1, KANSL1-AS1, CUEDC2, TMEM151B, FBRS, TUT1, BAZ2A, FMC1, IL21R, MIR6749, MYADML2, NR2F2, ARHGAP18, SYVN1, CLDND2, CNIH2, TRAPPC9, H2AC11, MYL6, RNU7-179P,
VEGFB, DNAJC4, KMT2E, SAP25, MIR1260B, CEBPB, C9orf50, TRIM28, HMOX1, NR4A2, H2BC11, KISS1R, ANKRD40, TCEA2, SERPINB6, KMT2E-AS1, LRRC56, HRAS, JMJD8, MIR378I, STUB1, ABHD17A, SOX18, MAZ, REC8,
POU2F1, H1-3, LINC00963, WDR24, PRR14, SNORD95, RN7SL525P, SNORA64, RNU6-317P, ELL2, MMP24OS, CSK, POLD4, LTBP3, MIR26B, HTRA2, G6PC3, NDUFV2, MIR5187, C19orf38, TRIM27, TRPT1, CHD1L, TMED1, PYCR1,
CCR7, RELA, MIR5787, TMEM151A, ARL4A, PIEZO1, SNORA10, RAB1B, HIRA, PPIL2, NUDT22, IFRD2, CCNL1, PSMC3IP, ZNF627, MIR6747, TNFAIP3, FMO5, TMEM245, YPEL4, ELOF1, AUP1, IL40, MNT, E2F2,
UPK3A, CEBPB-AS1, LGALS8, GNAI2, LSM12, ARPC5L, CNTNAP1, KLHDC4, RPL35, MIR4738, DEPP1, DUSP6, LIN37, TFAP4, NHERF1, RINL, MIR3615, UNK, PRM3, LRRC3C, GPX4, SLC35A2, DNMT1, S1PR2, LRR1,
IL17RE, CLP1, UQCC3, RPS29, GRK6, RNF181, PLEKHH3, CHD9, MYL11, LBHD1, MAML2, ADAMTSL4-AS1, C22orf39, CPT1C, MIR4513, NDUFV1, ORMDL3, LINC01132, NDUFV1-DT, MCL1, YPEL3, AMPD3, FTH1, CXXC5, MAT2A,
SWSAP1, BABAM1, CENPM, HDGF, HOXB3, MIR146B, UFC1, TMEM212, HOXB6, H2BC17, ADM, NACC1, HERPUD1, SNORA57, NTMT1, CCR10, MYH9, CSKMT, APOLD1, SLC38A2, TMC6, C11orf98, RN7SL200P, H2AC17, H3C12,
USHBP1, RNU7-45P, LRRC8D, RN7SKP239, LRP10, ANKLE1, PRRT2, BAX, JOSD1, TRMT1, TBC1D10B, MIR4322, LMNB1, LMNB1-DT, MILIP, NR1H2, MAFG, FBXO24, RNU7-26P, TMEM94, KCNC3, RN7SL600P, DDI2, ABHD2, ZNF217,
RHBDL1, LINC01354, CARHSP1, NDUFB10, H3-3B, FAM20B, RBBP6, NAIF1, SLC25A25, RNU6-304P, BEST2, SLX4IP, SERTAD3, B3GALT4, ZNF775, AP1G2, MHENCR, TMC8, IL1R1, HM13, NKG7, JPH4, GSDMD, PIM2, DDX39B,
RN7SL473P, MMP11, CHCHD10, PRM2, ASPSCR1, ALOX12, MKKS, GMEB2, GIP, DDX39B-AS1, LAPTM5, LRCH4, CDC42BPG, TCAF1, WDR74, RNU2-2, INAFM1, SNORD59A, TMEM214, POLR2E, CLCF1, CDKN1B, MIR6728, EFNA4, RAD23A,
PKMYT1, JPT1, MBNL1, MXRA7, AKIRIN2, FAM174B, SERPINE1, RPL36AL, TM9SF1, MGAT2, RAB8B, QPCTL, WASL, RNY4P36, SNRPD2, ARHGEF1, ATP5F1B, ARL16, MIR642A, BRD2, AJUBA, HLA-DMA, UNC13D, SKIDA1, HGS,
R3HDM4, GTPBP1, SGCA, EEF2, CMIP, SH3BP5L, MZF1, MIR6813, TRNP1, RNU6-919P, PKM, EFNA3, SERPINB9P1, B9D2, SPHK1, MLLT10, RNU7-195P, LINC02029, AHNAK, SNORA24B, ALDH4A1, RPL3L, GATAD2A, SPACA4, C6orf136,
PCK2, CACYBP, CD7, ROCK2, STIM1, DUSP10, LINC00528, C20orf203, SNORD84, UBE2V1, MIR3124, MIR6515, TCF3, MIR6782, CALR, PFN3, TGFB1, FRMD8, MIR1199, BCAS4, ZBTB45, FCHSD2, CDC42EP1, ASH2L, LGALS8-AS1,
KRABD1, BID, PAGR1, RPL27, ZNF787, RN7SL566P, SMG7, PMM1, SMG7-AS1, ZKSCAN1, TPRN, UBXN1, TMEM203, CARS2, NDOR1, MIR3137, MAP1LC3B, MISP3, ING1, PIK3C2B, RBCK1, CDC42EP4, STX5, IPO4, MIR4687,
PHF13, H4C6, LNPEP, IGF2R, AMN1, ZKSCAN3, REM2, ZFPM1, MIR145, NR2F6, BTN3A2, RHOG, CTSZ, VPS28, LAMB1, THAP9, MYPOP, PPP1R35, CD79A, FERMT3, MDM4, ATXN7L3, TUBA4B, SPMAP1, TRIB1,
RN7SL470P, DIDO1, THAP9-AS1, GID8, ZCWPW1, C12orf76, DENND4B, CITED2, TRIM69, CNN1, RAB13, MIR4651, PRR3, PRM1, INTS5, LETM2, NUDT8, UCKL1, H1-0, SEC31A, DRC10, MEPCE, TPCN1, RNU6-930P, IFITM3,
GLB1L, STK16, SNORD22, AP3M2, PLPPR2, MEF2D, LINC01762, ISG20L2, GNGT2, COTL1, GNL1, COPS6, GADD45GIP1, ABI3, SMAD7, GADD45A, SNORD30, ARF1, TUBA4A, GIPR, GCAT, ZNF668, TMEM115, TMEM91, ZNF646,
RPS6KB2-AS1, MTA2, RPN2, PTPRCAP, ABCA7, MROH8, CIDEC, SNORD28, MIR106B, MIR93, MIR25, RN7SL36P, TYMP, POLR3GL, MRPS18B, SCAF1, SNORD27, AP4M1, SNORD26, SIN3A, C22orf15, SNORD25, SNHG1, H1-5, ANKRD34A,
WDR59, ZNRF1, SLC3A2, METTL25B, XXYLT1-AS2, ZNF384, DNAJB2, RABGGTA, MIR1181, TGM1, TMCO6, BCAT2, RNU6-307P, TMC4, DCPH1, RMND1, SNX17, EIF2B4, H2AC16, KLHL21, MIR6893, SLC17A9, PPP1R10, NCOA4, MCM7,
PTMA, NFE2L1, HCG27, ZNF444, CCP110, PPAN-P2RY11, OR6S1, SAMHD1, PPAN, CASC19, SNORD37, ZSCAN31, SH3GL1, SMIM14, MIR5189, HEMGN, FARSA, SH2D3A, MIR6850, HOXB8, ZNF526, TMEM198, ZNF34, RGS19, TIMM17B,
RPL8, IK, LINC00336, TONSL-AS1, TMEM69, NDUFA2, HOXB-AS2, CDT1, MIR3655, DEDD2, CHPF, LINC01554, YOD1, RTKN, FBXO31, PLTP, TPGS1, OPRL1, PQBP1, AGFG2, SHROOM1, EPB41, MIR6786, ANGPTL6, CTR9,
ATAT1, CSNK1D, HMBS, ECSIT, DHRS13, CIMAP1B, RN7SL619P, MIR3128, COX20, MVP, NSD3, H3C11, RN7SL811P, SLC25A25-AS1, MIR624, FRAT1, IFI35, LINC01623, NEDD4L, PRR15L, RACK1, RNU6-252P, TRIM8, ZC3HC1, H4C13,
ZNF3, GPBP1L1, BICDL2, DCST2, DCST1, RHOT2, RNF208, B4GAT1, FBXL16, BRMS1, RPS6KB2, MIR193BHG, SNORD105, ZNF764, RPL36, GTF2I, TONSL, LINC01730, CASP8, SCO2, TMEM205, STK40, INPP5D, CARINH, GALK1,
AP2S1, ADAM9, ANAPC11, SLC39A13, ARHGAP9, FAM184A, MIR148B, TM2D2, TBPL1, MIR143, ALYREF, CYREN, SLC25A45, RAB3D, LDLR, PRPSAP1, CREB3L2, GDE1, LUC7L3, PGS1, RIN1, KMT2A, PNPO, SP2-AS1, HEXB,
AKR1D1, RN7SL395P, AFDN, GRB7, RAB3A, TNIP1, PHF21A, ZNF513, GANAB, BAK1, MIR1244-1, H2BC9, MIR193B, TAF13, MAN1A1, HCG14, AFDN-DT, ILRUN, H2AX, H3C7, MIR6797, ISG20, ZNF311, CYSRT1, PFAS,
MIR6835, BTN1A1, RNU6-194P, SLC16A11
